# diaphragm development

Organism: Sus scrofa
Source: Gene Ontology annotations
Aspect: biological process
Evidence codes: IEA electronic annotation; ISS sequence or structural similarity

The progression of the diaphragm over time from its initial formation to the mature structure. The diaphragm is a skeletal muscle that is responsible for contraction and expansion of the lungs.

Genes annotated directly (4):
- WT1 (WT1 transcription factor): involved in, ISS
- MSC (musculin): involved in, IEA
- STRA6 (signaling receptor and transporter of retinol STRA6): involved in, IEA
- TCF21 (transcription factor 21): involved in, IEA

Identifier: GO:0060539
Parent terms: is a skeletal muscle organ development; part of respiratory system development
